# cadherin binding

Organism: Gallus gallus
Source: Gene Ontology annotations
Aspect: molecular function
Evidence codes: IBA biological aspect of ancestor; IEA electronic annotation; IMP mutant phenotype; IPI physical interaction

Binding to cadherin, a type I membrane protein involved in cell adhesion.

Genes annotated directly (4):
- CTNNB1 (catenin beta 1): enables, IEA; IBA
- CDH2 (cadherin 2): enables, IMP (occurs in lamellipodium) PMID:11970959; IBA
- VCL (vinculin): enables, IPI with UniProtKB:P12830 PMID:20086044
- JUP (junction plakoglobin): enables, IEA; IBA

Genes annotated directly: enables, IEA (17):
ATVR1 BMPR2 CTNNA1 CTNNA2 CTNNA3 CTNNAL1 KDR MMP24 NDRG1 OBSCN OLFM4 P2RX4 PROM1 PSEN1 PTPRT TBC1D2 TRPC4

Genes annotated directly: enables, IBA; IEA (4):
ARVCF, CTNND1, PTPRB, PTPRO

Genes annotated directly: enables, IBA (24):
CDH7, CDH20, CDH9, CDH19, CDH3, CDH22, CDH15, CDHR1, CDH10, CDH8, CDHR5, PKP1, CDH13, LOC414835, A0A8V0X3V8, PKP3, CDH11, CDH17, CDH12, CDH6, CDH5, CDH4, CDH1, PKP2

Further genes annotated to more specific terms (2):
EPCAM, PPP1CA

Identifier: GO:0045296
Parent terms: is a cell adhesion molecule binding
Child terms with annotated genes: cadherin binding involved in cell-cell adhesion (2)
